Organism: Homo sapiens
Source: Enrichr library Rare Diseases AutoRIF Gene Lists
Set type: genes associated with a disease
Resource: https://amp.pharm.mssm.edu/geneshot/

Genes (16):
- ARSL (arylsulfatase L)
- NLGN4X (neuroligin 4 X-linked)
- IHH (Indian hedgehog signaling molecule)
- GLA (galactosidase alpha)
- NUCLEOLIN (nucleolin multifunctional protein)
- SHOX (SHOX homeobox)
- STS (steroid sulfatase)
- PTER (phosphotriesterase related)
- XG (Xg glycoprotein (Xg blood group))
- PNPLA4 (patatin like domain 4, phospholipase and triacylglycerol lipase)
- VCX3A (variable charge X-linked 3A)
- ANOS1 (anosmin 1)
- MOS (MOS proto-oncogene, serine/threonine kinase)
- VCX (variable charge X-linked)
- MPLKIP (M-phase specific PLK1 interacting protein)
- POMC (proopiomelanocortin)

Gene set: Ichthyosis and male hypogonadism
